Set: ccl11
Species: Homo sapiens
Database: Harmonizome dataset GeneRIF Biological Term Annotations
Description: chemokine (C-C motif) ligand 11. This antimicrobial gene is one of several chemokine genes clustered on the q-arm of chromosome 17. Chemokines form a superfamily of secreted proteins involved in immunoregulatory and inflammatory processes. The superfamily is divided into four subfamilies based on the arrangement of the N-terminal cysteine residues of the mature peptide. This chemokine, a member of the CC subfamily, displays chemotactic activity for eosinophils, but not mononuclear cells or neutrophils. This eosinophil-specific chemokine is thought to be involved in eosinophilic inflammatory diseases such as atopic dermatitis, allergic rhinitis, asthma and parasitic infections. [provided by RefSeq, Sep 2014] (NCBI Entrez Gene Database, 6356)
Set type: biological term
Association: gene-biological term associations from literature-supported statements describing functions of genes
Measurement: association by literature curation

Genes (17):
- STAT3 (signal transducer and activator of transcription 3)
- TBXA2R (thromboxane A2 receptor)
- SOCS1 (suppressor of cytokine signaling 1)
- CSF2 (colony stimulating factor 2)
- CCL26 (C-C motif chemokine ligand 26)
- CXCR3 (C-X-C motif chemokine receptor 3)
- RELA (RELA proto-oncogene, NF-kB subunit)
- PRKCB (protein kinase C beta)
- CCL5 (C-C motif chemokine ligand 5)
- CCL24 (C-C motif chemokine ligand 24)
- SOD1 (superoxide dismutase 1)
- SOCS3 (suppressor of cytokine signaling 3)
- TAF6L (TATA-box binding protein associated factor 6 like)
- IL4 (interleukin 4)
- CCL11 (C-C motif chemokine ligand 11)
- CCR3 (C-C motif chemokine receptor 3)
- CCL2 (C-C motif chemokine ligand 2)
